ZMAT5
Homo sapiens, Enrichr library Enrichr Submissions TF-Gene Coocurrence

Set type: genes that most often occur with a transcription factor in gene lists submitted by users
Resource: http://amp.pharm.mssm.edu/Enrichr

Genes (299):
PSMD3, SLC37A4, CDC37, GPX4, FANCA, RABAC1, BHLHE40, RPS25, TSPO, BLVRB, DNAJC4, AAMP, ADK, NDUFAF3, MXD3, TRMT112, PPDPF, DDR2, CHMP2A, GET3, PSMB3, BCAT2, NDUFA2, PSMB6, ITM2C,
COX4I1, TMEM9, GNB2, MRPL23, PPP1R14B, SKAP2, SERPINB8, PRPF19, HOOK1, PGLS, S100A6, CASTOR1, SELENOM, VPS28, DPAGT1, HOOK2, HINT1, FTH1, MRPS7, EIF6, CAPG, CHCHD1, RPL18A, TRAPPC4, TUFT1,
H2AX, ATP5F1D, NDUFB7, ASCC2, SH3BGRL3, PDRG1, JDP2, UQCR11, TMEM258, RPS10, UQCR10, AURKAIP1, PSMB5, SDHC, POLR2I, IRF1, CDKN1A, EMC8, RPS2, DPM3, GPI, CPNE1, RPS6KA4, RPL19, PSMB9,
ARPC1B, SDF2L1, RPL8, NDUFA7, POLR1G, AGPAT2, STMN3, ZMIZ1, CABP7, AURKB, CCDC86, FADS1, BANF1, LMNA, ESRRA, ANXA2, RPS15, POLR2L, PFDN2, BSG, POP7, TMEM160, DDOST, ADA, POLR1B,
NHP2, HSPE1, CDH1, HSPD1, ELOB, SHISA5, SNRPD2, RPL35, RUVBL2, SYNGR1, RPL18, ATP5F1E, NDUFA13, WDR18, SLC39A11, POLR2D, CLN3, MRPL34, PPAN, MRPL20, CTSD, NSMCE2, ARFRP1, BAD, DECR1,
TMEM109, WSB1, HMBS, TRAPPC1, MLF2, DHX15, RPS19, DRAP1, NDUFA11, ABCB1, TIMM13, MRPL43, PHB1, ARL2, PSMA7, RPL3, LAMTOR2, ORMDL3, PRKCSH, MCRIP1, ATOX1, BABAM2, IL10RB, ATF4, SLC1A5,
DYNLRB1, MRPL52, VEGFB, PRDX5, CFL1, SF3B5, ATP5PO, ACYP1, ZNHIT1, MRPL54, COPE, CISD1, MRPS11, GDF15, COA3, NAA38, NDUFS8, ZFP36L1, PXDN, DDIT4, TUBG1, ATP6V1G1, DCTN3, EIF3G, MTMR3,
PSMB8, PPP1R15A, STIP1, ICAM1, NDUFAF1, PSMG1, GOT1, CEBPB, PRELID1, MRPL4, RPL13, NOSIP, EFNA2, S100A10, LRIG1, PKIG, RPS9, ZNRD2, SCAND1, SMIM29, DIPK1B, PKN1, TRAF3, APRT, SDF4,
PPIF, CIRBP, PDLIM7, GIPC1, TUBA1A, B3GNT2, NCOA3, NUPR1, MRPS12, EGR1, TUFM, PFKL, NDUFA3, PNKD, TMEM50B, PRXL2A, DCTPP1, MACROD1, SSR2, ATP6V1F, SRCAP, B4GALT7, MRPL14, PGF, ADRM1,
CDKN2D, UQCRC1, GPX1, KEAP1, COMMD7, LSM7, TMA7, EPRS1, MRPS34, NAPSA, PDPK1, TMED10, LSM4, CSTB, PHGDH, NUCB1, POLR2E, IFNGR2, CAMTA1, EEF1A2, TBC1D10A, DNPEP, STAT1, CTDSP2, SGF29,
NDUFB10, CTSA, HCK, EDF1, PRNP, NDUFS7, SF3A1, FIS1, RAB5C, C12orf57, GLRX, MRPL12, LGALS1, OIP5, VSIG2, FDX2, PIGU, LAMTOR4, COX6A1, GUK1, AP2S1, PDLIM4, NOTCH1, RHOB, MRPL41,
OSER1, COX6B1, SPRED2, S100A11, RPS19BP1, NUDT22, MIEN1, RAB24, ECH1, TMBIM1, PARK7, MIF, FAU, ENO1, RPS5, CHEK2, SNRPB, FKBP2, KLF6, POLR2F, DBP, FOS, STAT3, COMMD1
